Organism: Homo sapiens
Source: miEAA, GO Annotations mature

microRNAs (17):
- hsa-miR-214-5p
- hsa-miR-17-5p
- hsa-miR-27b-3p
- hsa-miR-499a-3p
- hsa-miR-27a-3p
- hsa-miR-146a-5p
- hsa-miR-222-3p
- hsa-miR-214-3p
- hsa-miR-301a-3p
- hsa-miR-135b-5p
- hsa-miR-448
- hsa-miR-208a-3p
- hsa-miR-130a-3p
- hsa-miR-26a-5p
- hsa-miR-20a-5p
- hsa-miR-21-5p
- hsa-miR-221-3p

microRNA set: positive regulation of vascular associated smooth muscle cell proliferation (GO:1904707)
